GO term: bone mineralization
Species: Danio rerio
Database: Gene Ontology annotations
Description: The deposition of hydroxyapatite, a form of calcium phosphate with the formula Ca10(PO4)6(OH)2, in bone tissue.
Identifier: GO:0030282
Parent terms: is a biomineral tissue development; is a animal gross anatomical part developmental process; part of ossification
Child terms with annotated genes: bone mineralization involved in bone maturation (1)
Aspect: biological process
Evidence codes: IBA biological aspect of ancestor; IEA electronic annotation; IGI genetic interaction; IMP mutant phenotype; ISS sequence or structural similarity

Genes annotated directly (26):
- col27a1a (collagen, type XXVII, alpha 1a): acts upstream of or within, IGI with ZFIN:ZDB-MRPHLNO-100119-2, ZFIN:ZDB-MRPHLNO-100119-4 PMID:20041163; IMP PMID:20041163
- atp6v1c1a (ATPase H+ transporting V1 subunit C1a): acts upstream of or within, IGI with atp6v1c1b PMID:37402774
- entpd5a (ectonucleoside triphosphate diphosphohydrolase 5a): acts upstream of or within, IMP PMID:23236130
- atp2b1a (ATPase plasma membrane Ca2+ transporting 1a): acts upstream of or within, IMP PMID:23353107
- slc10a7 (solute carrier family 10 member 7): acts upstream of or within, IMP PMID:29878199
- atp6v1h (ATPase H+ transporting V1 subunit H): acts upstream of or within, IMP PMID:28158191
- prkar1aa (protein kinase, cAMP-dependent, regulatory, type I, alpha (tissue specific extinguisher 1) a): acts upstream of or within, IGI with prkar1ab PMID:37402774
- pth4 (parathyroid hormone 4): involved in, IEA
- ltbp1 (latent transforming growth factor beta binding protein 1): acts upstream of or within, IMP PMID:33991472
- lrp5 (low density lipoprotein receptor-related protein 5): acts upstream of or within, IMP PMID:33957005
- slc40a1 (solute carrier family 40 member 1): acts upstream of or within, IMP PMID:27184405
- fap (fibroblast activation protein, alpha): acts upstream of or within, IGI with ZFIN:ZDB-MRPHLNO-210603-1, ZFIN:ZDB-MRPHLNO-210603-2 PMID:33053358
- clec3bb (C-type lectin domain family 3, member Bb): involved in, IBA
- clec3ba (C-type lectin domain family 3, member Ba): involved in, IBA
- ppp2r3b (protein phosphatase 2, regulatory subunit B'', beta): acts upstream of or within, IMP PMID:37100808
- alpl (alkaline phosphatase, biomineralization associated): acts upstream of or within, IMP PMID:32770041 | involved in, IBA
- chd7 (chromodomain helicase DNA binding protein 7): acts upstream of or within, IMP PMID:22363697
- mst1rb (macrophage stimulating 1 receptor b): acts upstream of or within, IMP PMID:22787265
- cfdp1 (chromatin remodeling protein CFDP1): acts upstream of or within, IMP PMID:29107067
- atp6v1c1b (ATPase H+ transporting V1 subunit C1b): acts upstream of or within, IGI with atp6v1c1a PMID:37402774
- shox (shox homeobox): acts upstream of or within, IMP PMID:25483930
- wnt16 (wingless-type MMTV integration site family, member 16): acts upstream of or within, IMP PMID:33778326
- tgfbr3 (transforming growth factor, beta receptor III): acts upstream of or within, IMP PMID:34228380
- clec11a (C-type lectin domain containing 11A): acts upstream of or within, IGI with ZFIN:ZDB-MRPHLNO-210603-1, ZFIN:ZDB-MRPHLNO-210603-2 PMID:33053358
- pls3 (plastin 3 (T isoform)): acts upstream of or within, IMP PMID:24088043
- col27a1b (collagen, type XXVII, alpha 1b): acts upstream of or within, IGI with ZFIN:ZDB-MRPHLNO-100119-2, ZFIN:ZDB-MRPHLNO-100119-4 PMID:20041163

Genes annotated directly: involved in, ISS (4):
- lgr4 (leucine rich repeat containing G protein-coupled receptor 4)
- phospho1 (phosphoethanolamine/phosphocholine phosphatase 1)
- atf4a (activating transcription factor 4a)
- fbxl15 (F-box and leucine rich repeat protein 15)
